# leydig cell line

Organism: Homo sapiens
Source: Harmonizome dataset TISSUES Text-mining Tissue Protein Expression Evidence Scores
Set type: tissue
Association: protein-tissue associations from automated text-mining of biomedical literature
Measurement: association by text-mining

Genes (198):
TPM3, TSPAN16, RHO, BANF2, AMHR2, CTU2, COX7A2, MC4R, TPM1, CNOT8, MC3R, GDF3, OTOP3, OTOP2, PYCARD, MC1R, GLRA3, TRIM60, PLA2G2F, PRTN3, STAR, SCAMP5, ZNF461, PAQR6, CTNNB1,
TAS2R16, MC2R, STT3A, ORAI3, NUDT21, TPM2, SOX30, ABTB1, PAQR5, NR5A1, CHRNA2, ADRB2, LAMC3, BDKRB2, SCAMP2, SLC37A1, INSL3, NR5A2, GPAT2, CFB, CFTR, SLC9A7, SCAMP1, GRIN2A, CHRNA4,
DYNC1I2, KPNA3, TRHR, DOCK4, HSD3B1, RNF6, DBI, ORAI1, CD82, SLC11A1, MC5R, ABCB1, UBE4A, CHRNB2, AGRP, EMB, INHA, PAQR7, FOXL2, ATP8A1, MLNR, AQP1, TRPV1, NLE1, CLDN15,
SEC61A1, TAS2R38, TMX1, COL4A6, SPTB, NKX3-1, LATS1, ZFYVE1, LIF, NR0B1, NR4A1, GPRC6A, POMC, ESR1, HRH1, SYVN1, CCR5, PTEN, HDX, ZNF222, IFT122, CYP17A1, DCTN2, TSPAN1, CXCR1,
STEAP1, GLRA1, NASP, ATP1A4, GRIN2B, SLC1A7, TFIP11, GPR39, CLDN3, CYTL1, STX6, CD1E, ADGRL4, HHIP, SLC10A2, TBXA2R, GPAM, CEBPB, APH1A, GSN, LHX9, STIM1, SRD5A1, RBBP9, SLC4A1,
AVPR2, ABCB4, DLX6, TRPV4, ZFX, DRD2, TMPRSS11D, OPRM1, PRM2, CNR1, GLP1R, BRS3, EIF4B, GATA4, GJB3, ATP1A1, HTR3A, FOSL1, SHKBP1, SLC25A3, GRAP2, SLC6A2, CD81, VAV3, SSTR2,
HSPB7, VIPR1, HSD17B3, FABP5, CLDN5, SLC46A1, NDRG2, CYP26B1, GAS1, NCSTN, GJA1, KNG1, BDKRB1, UTS2R, ACVR1, SOX9, PDHX, GHSR, SLC6A4, FOSB, SLC1A6, MLN, COL4A1, PLOD1, ADCY2,
AR, WT1, PRM1, BAD, NAA10, ZNF2, HRH2, CDK5, ASPN, MCOLN1, GIP, TMTC1, SP3, FGF5, PPA1, CD9, SLC16A1, IGFBP4, PTPN22, KLK7, CYP1A1, RORC, SLC1A2
